BICDL1 (Homo sapiens): relations recorded in curated interaction databases

BICDL1 interacts with HSPB1 (IntAct/BioGRID) [PMID 25277244].